maintenance of animal organ identity
Macaca mulatta, Gene Ontology annotations

The process in which the identity of an animal organ is maintained. Identity is considered to be the aggregate of characteristics by which a structure is recognized.

Identifier: GO:0048496
Parent terms: is a negative regulation of cell differentiation; part of animal organ development
Aspect: biological process
Evidence codes: IEA electronic annotation

Genes annotated directly: involved in, IEA (5):
ADGRV1, PKP2, USH2A, NPHP3, IQCB1
